DEAR2 binding targets (part 2 of 2)
Arabidopsis thaliana, Plant Cistrome DAP-seq (O'Malley et al. 2016)

Family: AP2EREBP
Product: DREB and EAR motif protein 2
GEO sample: GSM1925071
Assay: DAP-seq on PCR-amplified, unmethylated leaf genomic DNA
Peaks: 19614
Target rule: peak summit from 1,000 bp upstream to 200 bp downstream of the gene start

Genes with a peak near their start, continued:
RFNR1, AT2G17442, AT3G54250, AT1G80380, IQD23, AT2G29679, AT1G33760, AT4G17420, AT2G42550, RAD23C, MC4, AT3G51930, NHL1, MAGO, AT5G40500, AT5G02615, AT3G26590, AT2G14830, MYB56, WCRKC1, BETA-OHASE 1, AT3G49640, SIS, AT2G16960, AT1G26250,
AT5G48655, MRPL11, TMN1, AT4G26040, AT3G26470, LSP1, HSFB2A, SIP3, AT2G32350, AT5G54531, AT4G33130, OPR2, TOM20-2, CYP71B31, AT1G74400, CYP71B10, AT5G05370, NRT2:1, AT2G43460, AT1G52320, CIPK2, AT3G58140, AT2G27830, ABCI21, AT5G08535,
AT2G37820, AT1G80540, AT2G46662, AT3G52470, HAL3A, AT1G53350, AT4G34090, AT1G08270, AT3G23450, MAC5A, GSTU20, NF-YC4, PWD, MIR396b, AT2G22270, EXPB1, AT4G07950, AT2G41150, AT4G12650, AT1G19230, GAUT14, ATG8C, AT3G49645, NOXY38, AT1G75340,
PGPS2, AT3G19920, AT4G38225, AT3G62528, AT1G77122, SWAP70, AT1G30870, AT1G47820, AT5G26110, AT4G01330, AT2G44390, PPCK1, EXPA14, AT4G30540, AT4G34265, UNE2, AT1G02190, AT3G15548, AT5G62650, PAB7, AT3G30222, AT5G17380, MYB76, AT5G35960, AT4G29090,
AT1G04945, PRMT11, AT1G67480, AT5G47570, AT3G50895, ELF4-L1, AT1G19960, CCR4, VIP4, VHA-A3, AT5G64640, AT1G62730, AT5G11000, AT1G24160, GATA7, AT3G41762, MPK19, AT3G16680, AT4G10130, AT3G17080, AT5G13970, AT5G54520, AT4G00520, SCI1, AT1G76185,
PLP8, AT5G02450, PEX13, AT4G33905, AT2G41640, AT5G10130, AT4G39590, AT1G11550, AT1G11110, TBL25, SDG11, AT5G47229, PLIM2b, AT4G34300, AT3G06690, AT3G50790, AT1G74390, UGT88A1, AT4G04221, AT1G06880, AT5G46630, AT3G50845, BPM4, AT3G01142, AT1G04910,
AT1G34150, WRKY47, XXT3, NF-YB11, APE1, AT1G52620, AT1G13910, AT3G01450, AT5G40316, AT3G13840, WEE1, AT3G17400, AT1G65070, YUC1, AT2G11623, AT1G04430, FRS6, STR16, AT4G38760, AT4G36808, AT5G66631, bZIP16, SYP61, AT5G15520, PUP15,
AT2G46915, AT2G41225, AT1G20370, AT1G20070, AT5G59770, AT1G73020, AT1G77170, GSTU5, PABN1, AT4G22410, AT5G10910, AT1G19160, DDB1A, WOX7, AT3G01810, AT5G32450, AT5G61412, AT3G57340, TLP8, AT3G19520, AT1G02965, AT5G38720, RAP2.10, AT4G31030, AT2G23672,
NRPB3, AT1G45165, FIP2, AT4G26810, NHD1, AT1G76590, AT5G66810, AT5G50020, AT4G36550, AT2G40600, AT5G47660, AT1G56540, OVA9, AT3G24190, NF-YB2, AT5G18200, AT3G45050, AT2G41760, AT5G41450, ERS1, AT5G63952, AT4G14330, AT2G35920, AT3G20710, WRKY62,
CYP706A6, FACE2, INDH, AT5G18310, CLT3, AT1G76440, AT4G08455, BBX32, AT2G15029, AT4G14280, AT3G22070, BUBR1, AT4G00840, AT1G16840, RSR4, GGPS6, AT4G20190, LPA3, AT5G24760, AT5G20670, AT4G09920, AT2G45460, XID, AT5G49850, AT3G28193,
RHA3B, AT2G39865, SNRK2.5, UBQ1, GATL2, DIT2.1, PTR1, CDPK1, AT5G11240, AT3G09540, AT3G60650, HTA12, AGL31, SIK1, AT5G17660, APC4, GAD2, TOM22-I, AT3G24530, CRF3, AT3G58480, AT3G03410, AT5G56100, AT5G43020, AT3G19740,
AT1G01453, APEM9, AT1G32950, MIR157c, AT1G01471, AT5G62580, LTI78, AT2G03330, AT4G15750, AT2G21760, AT1G58170, AT1G01350, PAD3, AT4G31441, SQE6, ERF53, RPT4A, AT5G64480, AT1G35420, EMB175, TIM13, CYP76C2, AT5G38197, AT1G34220, AT2G13440,
AT3G47910, AT-IE, ORC6, AT5G16890, AT3G50685, ATS9, AT2G03380, AT3G61825, NHL3, AT4G39753, CRR28, AT3G20430, XTH12, AT5G45590, AT5G63960, GT-1, AT2G30560, OTC, PYL5, RH1, AT5G63380, ERD7, SCL30A, NUDX26, mtHsc70-1,
AT4G03610, AT5G43950, AT3G52390, AT1G73655, AT1G04778, AT5G11416, AT4G02550, AT5G04800, MYB11, SDG14, AT4G20030, AT5G47440, LAF1, PSAH-1, GAPCP-2, AT1G22200, PYM, AT4G14096, HOL2, AT2G23985, COP13, AT1G49610, AT1G04420, AT1G72810, AT5G25750,
AT2G22530, STE1, NPC5, AT3G21570, AT4G26980, AtIPCS3, OPT8, PR4, HRD, AT1G68700, AT3G11180, AT4G34215, HSFA1E, UMAMIT11, AT4G23540, CLUB, AT5G52552, AT3G47341, PRP39, AT3G18190, AT3G54804, ACS8, HSP70, RAP2.9, AT5G20790,
AT5G11840, AT3G51500, ARLA1C, AT5G54970, AT2G21180, AT1G29470, AT1G20100, AT4G32605, RAE1, AT4G28140, AT5G27889, AT1G16220, AT5G10290, AT1G47271, AT2G31945, AT5G37480, LCV1, AT5G42420, AT5G27370, AT2G32190, NHD2, AT5G58000, TOM3, AT4G35320, ARSK1,
AT1G77880, AT5G55220, AT3G10030, AT5G51110, AT5G64090, AT3G55840, AT5G55580, AT4G34272, XRCC3, AT4G17540, PMZ, LFR, AT4G32350, AT2G24513, AT3G09405, AT3G48980, AT4G16215, AT5G01230, APG10, AT3G42660, BSK11, AT3G29300, AT3G56670, CYP71B37, AT2G45710,
CUE1, AT1G14450, HB51, AT4G24790, AT1G07500, AT4G19140, AT1G06330, AGO2, ENODL19, ABCG21, PDC2, AT5G08230, AT1G12030, AT2G14460, AT4G10750, BZO1, AT5G54145, AT1G02960, AT1G62410, AT3G44755, AT5G21090, AT1G48560, AT3G17130, RTNLB13, AT5G15740,
MHX, AT3G45245, AT5G23610, AT2G20835, AT1G27700, AT2G30350, AT5G46874, AT3G18360, AT5G05450, AT5G64650, AT3G56600, LRR XI-23, AT4G38140, AT4G09830, GLDH, TRX3, ENODL8, AT5G38730, AK-LYS1, AT1G18430, AT1G71490, AT1G24130, AT5G02220, AT4G37280, TBL24,
AT1G76728, AT4G10940, AT5G52020, AT4G16980, STIPL1, AT2G12461, AT4G33060, EXPA16, PRA1.F4, SPS2F, UGT72E2, DDL, CYP71, AT3G29644, SQE2, AT3G29797, TIFY7, AT3G11405, AT1G11230, AT1G70970, CIL, AT2G43160, Lhca6, AT1G15830, AT1G35500,
MCM9, AT2G42780, PA200, AT4G01270, EMB2369, NKS1, AT4G13245, AT2G40400, ECS1, AT1G73050, AT3G55290, AT4G06599, AT1G23110, GT18, ROD1, AT1G52343, AT4G01703, AT1G34630, HSFB4, BGLU10, AT5G38210, BRU6, AT4G39580, AT1G23390, cdc2cAt,
AT1G70590, AT1G55000, FAR5, AT3G27420, AT1G78265, AT5G17670, AT4G33945, AT5G17980, CEN2, TMT3, AT5G06280, AT3G06142, AT5G23330, CAT2, POLD4, KT5, AT3G43583, AGP7, AT5G16810, LFY, AT3G48240, SCAMP5, AT5G17830, AT2G43780, AGP20,
AT2G38010, GlcNAc1pUT1, AT5G14600, PUB45, ZFP5, QWRF9, AT4G11870, AT4G38030, AT1G22270, AT3G63480, MYB85, AT5G18404, AT2G33550, AT5G49920, AT4G11876, AT4G19270, AT5G42210, AT3G61790, CKX3, AT3G62450, FADA, EMB2421, AT3G50160, CYP707A4, AT1G20580,
RS31a, NF-YC6, AT1G27090, ALMT9, ARA-2, AT4G29570, AT5G22760, FC2, AT4G15885, GSTU23, AT4G11440, AT4G01400, ABCG12, ACS10, RHS8, AT2G44735, AT3G16300, AGL58, AT5G02650, AT5G17540, CYTC6A, AT2G27480, AT5G55350, AT5G64270, AT2G38480,
AT5G43120, OPS, TRX-M4, AT3G27610, AT3G43291, AT4G00467, ASP1, AT2G22070, AT3G01705, AT2G22425, AT3G02640, CcdA, XTH20, AT2G27750, SBP1, ISPF, emb1129, AT1G30260, AGL28, AT5G51490, MUB5, AT2G15980, AT3G01630, CUL3B, CNGC16,
AT5G46025, AT3G05640, AT4G32900, AT1G09580, AT3G57790, AT1G78850, AT3G46050, ABF1, OGG1, AT3G53820, AT4G29870, NATA1, AT3G16350, MEE50, AT1G78910, AT4G00560, AT1G29760, AT3G57210, MES16, AT3G60805, NAC060, TRM5, AT5G67020, AT5G12100, AT4G10030,
FLS3, PEP7, AT3G27416, GDPD5, KNAT5, AT3G01319, EXLA3, CLE43, AT2G21520, AT5G24650, AT2G41610, ERF12, AT4G33500, TAF11b, MIR416, POP4, AT3G53890, AT1G15810, RPL3P, AT2G13640, DEAR3, AT1G02410, AT3G26782, AT4G09690, AT1G75891,
NET1D, AT1G79660, AT3G60647, AT5G18525, AT5G18470, AT5G01320, AGL14, OPT4, AT4G22240, AOR, AT1G17520, CYP706A1, AT2G36854, AT1G07901, AT2G05752, AT1G27890, AT5G28465, AT2G36650, AT2G47020, AT3G45638, AT5G08050, CHR1, AT1G50270, AT5G35200, PEX3,
AT1G26200, AT5G27980, AT3G26610, AT3G06040, GDI1, AT1G66800, AT1G23074, TRM10, AT3G04854, AGO10, AT3G62810, PERK11, AT2G09990, PUM3, AT2G36695, AT2G28400, AT2G13547, MT1A, AT4G13440, GSTF6, AT1G53780, AT1G11560, AT4G32970, GBF3, AT1G10090,
AT1G11940, AT4G33380, AT2G35480, AT2G04080, AT1G18440, AT1G55160, AT2G44304, USP, AT3G24480, SS1, ABCI18, ATHXK4, AT1G72175, VPS20.1, OFP13, AT1G66540, NAC097, AT5G40720, EMB1895, AT2G17556, AT5G01470, ERD14, MED22B, AT5G11720, AT3G58630,
AT4G15120, emb1473, RACK1B_AT, AT3G48600, AT4G39810, AT4G15830, AT2G36140, AT5G44820, AT1G76640, AT2G33410, ILP1, AT5G64780, AT1G68360, PHOS32, AT3G50540, ZF3, AT4G20830, AT2G28085, AT5G23903, AT1G47390, TIC21, AT5G36002, TMT2, AT4G11911, CPK15,
AT1G27570, AT3G05810, AT2G15860, AT3G13335, AT1G08280, AT2G03690, CNGC6, SIEL, AT3G42728, FOLT1, AT2G31220, AT5G11850, AT2G20465, AT2G37020, AT5G37290, GH9B1, AT1G18560, AT1G09870, YLS8, AT3G18310, AT1G77550, AT5G16680, AT5G16200, RAB18, GAPB,
AT2G47710, CPL3, AT2G27535, AT2G33430, AT3G08670, AT4G21570, AT3G58450, AT5G21100, CIPK7, AT5G08540, AT1G09150, CYP71B36, AT3G44704, CXE12, AT1G21070, AT2G37780, AT1G78990, ACR11, TT5, CRT1b, RTFL9, AT3G51270, AT2G36881, AT3G55920, AT1G16020,
AT4G05370, NAC023, APPR6, AT5G26850, AT3G07910, SULA, AT3G23660, PHT4;3, AT2G15580, AT5G42070, TOR, TOC64-V, AT5G39380, AT5G16990, AT1G56180, AT5G01595, AT1G63980, AT2G21780, SCL28, TET14, AT1G49280, AT4G32700, AT5G40600, AT1G18280, AT5G52840,
AT1G78760, ALC, AT3G21215, AT5G52540, AT1G06020, LSH2, AT4G28230, AT4G22350, AT2G39650, AT3G03870, AT1G78040, AT4G22650, CLPC1, AT2G38870, AT3G52072, PHT3;1, AT4G02655, AT5G65860, AT5G03810, ASPGA1, GLP10, FHY1, PDLP7, AT5G41685, ACI1,
AT5G27860, RAP2.1, AT1G48660, PLAT1, AT1G22160, MLP168, ACA8, FUT8, AT1G79300, AT1G75810, AHG1, AT5G24500, AT1G11630, AT2G21040, AT3G43623, AT1G15940, AT4G19010, RSZ22, AT5G06865, AT5G13030, UBC37, AT1G44414, AT3G49230, 5PTase12, ATVPS33,
AT2G25720, AGP9, AT1G27640, AT1G50290, AT2G38430, AT5G11620, emb2444, AT3G02590, ELF6, AT1G80640, AT5G40460, AT4G06688, RALF23, AT2G02510, ABCI19, AT4G06490, AT5G16550, AT1G02813, GB2, AT3G46990, B73, AT5G63350, KNAT3, P5CS2, AT1G23170,
AT3G49650, AT5G47380, AT2G16955, AT5G15070, HVA22E, DELTA-TIP, AT1G01230, AtkdsA1, AT5G24640, AT4G00870, AT5G39580, AT2G33051, MGT4, AT3G19680, AT4G39880, SRPK4, ZAT6, AT3G14200, AT1G25360, UVI4, AT5G48980, AT2G45540, AT4G16140, AT5G18360, AT1G18486,
FBH1, AT2G32360, AT5G63940, WVD2, AT2G34310, AT2G42560, AOC3, AT1G02540, LACS9, AT5G17460, SK13, AT1G54310, RHS12, ADSS, AT1G52680, AT5G65650, AT5G56940, ELC, AT4G39345, AT3G09585, AMT1;3, AT3G03460, AT1G49015, AT5G61050, AT5G43520,
AT1G43580, TRZ4, AT2G34585, GSTU10, AT1G06630, AT1G73920, AT2G45940, ASG3, AT1G51130, cPT4, TBL41, EMB3129, PORB, AT5G53340, KCS7, AT2G38365, RSW3, MAPKKK14, AT2G42150, LKP2, AT5G03890, AT5G61800, AT4G17350, AT2G01810, AT4G21820,
AT3G23090, ZCF61, AT2G29654, ZR3, AT3G57480, AT5G23470, AT1G43665, AT3G07470, POR C, AT5G53710, ATXR2, AT4G01865, AT2G22241, AT3G03100, IAA5, AT4G39930, AT1G01390, AT5G06043, AT1G12870, AT1G08530, AT1G18415, AT3G49925, FD1, AT4G13720, AT3G57490,
PyrD, EXL4, BTI3, AT4G25386, AT5G42120, AT2G01422, AT1G04140, AT4G14260, ISA3, AT2G27090, PQL3, AT1G60840, AT1G29720, AT1G07728, AT3G01620, AT2G21237, PIP2B, AT5G44530, ENODL9, AT3G08810, AT4G25300, bZIP1, DIC3, AT4G04990, AT2G16340,
AT4G34975, AT5G38820, RALFL33, AT4G14290, AT4G05460, AT3G60245, AT2G30320, BGLU17, AT1G54300, AT1G60080, AT5G22320, AT1G12423, AT3G18670, AT5G34780, HDG12, AT3G04020, AT1G28570, AT1G28540, PIRL9, CAK4, TRN2, AT1G14670, APC1, AT4G02760, AT1G15170,
PLA-I{beta]2, AT3G01520, AT2G47380, CK1, AT4G25070, IMS1, SPR1, ALS3, AT3G23300, SCL8, AT5G38890, AT3G07660, ARC5, AT4G14530, AT4G02200, AT1G61750, AT3G60960, AT2G36130, AT3G25060, AT4G14300, AT1G74545, AT3G59890, AT4G24025, AT3G26930, AGO5,
AT1G59970, AT4G30600, ATGRIP, ARF1, AT1G51405, HHP3, AT3G60420, bHLH11, AT3G15590, NRAMP3, AT2G34810, AT1G65950, ASA2, AT3G06890, UCC3, AT2G40780, SLT1, AT4G19190, MIR406, AT5G20225, NAC058, NDL1, AT4G36245, BGLU1, AT1G77405,
BIO1, WRKY7, ENODL22, AT2G36300, SWEET9, AT1G02330, AT3G07250, AT1G05562, AT5G55870, RALFL24, VPS20.2, CCR3, AT4G25790, AT4G30100, AT1G76800, AT1G50910, AT2G31725, PIN5, AT2G44860, AT1G65830, SHN2, AT5G01980, AT2G02835, CYP96A3, LEJ2,
PUT5, CEV1, AT2G46535, ATX1, AT4G39140, SAUR29, AT4G38150, AT4G16855, AT1G30250, AT2G28010, AT2G31010, AT1G13390, ABCC7, AT1G26290, SUE4, AT2G40560, AT1G76740, TBL2, EXO70H4, BT2, AT3G22230, AT1G74929, AT1G53560, AT1G26490, AT2G32340,
SRF4, AT4G08330, ABCI17, AT1G28685, MTM1, AT1G62450, AT5G08270, AT1G78060, AT3G44620, AT5G35930, CIP8, AT5G25070, AT3G19500, AT5G53850, EMB2757, AT4G38080, MOS6, AT2G27660, AT2G14289, MOS2, AT3G20460, AT5G04000, AT5G42765, SYN1, NAC070,
AT4G27560, AT2G34300, AT2G44060, LHCB6, NRAMP2, AT5G39640, AT1G16025, TOP1BETA, ACHT3, ASP3, AT5G67430, AT5G18400, AT5G35631, AT5G37050, AT5G48340, AT3G61826, AT2G47690, AT2G42970, UBQ14, AT5G64870, AT2G25760, AT1G12390, PIP1;4, HXK2, U2.2,
AT5G27730, GTB1, NFD2, OLEO2, AT1G29660, AT5G51900, UCP3, PRP39-2, AT5G06330, AT4G20290, MAML-4, CYP709B2, AT1G72780, AT5G62840, AT5G61510, EBS3, AT5G35890, UNE10, AT3G43480, AT2G43760, CYP81D4, PDE312, ALKBH2, LTP2, AT5G42770,
AT1G75370, AT4G26675, AT1G17620, MOM, AT4G09580, AT1G09280, KAT3, PUP14, BGLU7, AT3G14820, EMB2761, AT2G29263, AT2G28990, MNS3, AT3G55720, AT5G18180, AT1G58235, AT1G62333, AT3G03420, OMR1, PAPS3, AT4G39560, AT1G30755, AT4G34220, MUR1,
AT5G10690, AT1G44770, ABCB15, AT1G67360, AT5G16210, AT3G53668, TPS11, AT1G79420, AT1G77620, EMB3142, AT1G04985, ACX2, AT1G18270, AT3G50140, AT3G60410, CYSB, SEC15A, TAF11, AT1G74060, AT5G03030, EDS5, AT1G55880, AT4G39952, AT4G26540, RGF6,
ATXR6, AT5G22730, CYCB2;4, CAM4, WRKY75, EDA14, CDT1, GATA3, AT3G16710, AT3G29240, GATA12, SWI3C, RPT3, AT5G57510, AT3G15055, AT3G08820, AT5G16230, AT5G52130, AT4G34480, AT2G38030, AT2G01790, GTE7, AT5G07570, BBX8, AT1G71000,
AT2G47530, BGLU9, CalS7, AT2G21385, FU, ACBP1, AT5G38980, AT4G09649, SFH3, AT5G67170, HDG11, AT5G23430, ADT2, AT2G47844, AT5G61710, AT4G24170, AT4G13110, AT5G41071, AT3G26950, MIR168b, AT2G16710, AT5G19300, AT5G53420, AT1G05136, MEE48,
AT5G50500, AT2G17660, AT1G54670, hemb2, ATL43, EXL2, AT1G54290, AT1G76170, EMB2219, AT3G09360, AT1G49170, AT1G61400, ZIP3, TPR2, AT2G14692, RCD1, AT3G21460, CYTC-2, AT2G33847, STN8, AT5G02280, AT5G25080, RABA5E, APC3, AT1G74250,
AT5G42895, AT3G52260, VPS46.2, AT4G05090, SLP1, AT3G52285, AT3G59630, AT3G03405, AT5G01670, GH9B7, AT2G33845, GAMMA CA2, AT1G12990, BAG6, GCN2, AT1G49140, MIS12, GC4, AT1G79190, TCP11, 3xHMG-box1, AT3G58530, AT4G39170, AT5G27510, AT1G11220,
BZO2H3, TRXF1, AT2G17670, AT5G11325, AT1G26730, AT3G07115, SEN2, AT3G58795, SAMBA, AT1G54500, PUM13, AT5G44490, AT5G24340, CFM2, AT5G15300, BON2, AT5G19970, REV3, MAF1, AT5G41590, IRE, AT5G47435, AT4G23760, AT1G60545, AT5G40790,
ZFP8, AT1G70360, ROF1, COPT3, AT1G12470, PCL1, AT1G76450, AT1G26590, MGL, AT4G37230, AT1G04360, AT4G01410, AT3G60980, AT3G02370, CAND1, PPT2, AT3G03270, CNX5, GPAT8, AT4G29360, EMB93, AT2G34970, AT2G07360, MBD9, BS14A,
AT5G20580, AT3G43610, AT1G02550, AT3G18282, AT5G42690, COL4, AT3G05990, AT1G16450, AT4G40065, ALG12, AT3G45880, AT3G13277, AT1G33290, AT3G05540, UBP12, AT3G12502, AT2G45290, CRF4, PREP2, P58IPK, EXPB4, AT5G66710, AT2G04900, AT4G25030, AT4G26480,
CYP71B9, AT3G03350, MTHFR2, AT2G23118, AT5G22840, AT5G26890, AT4G24090, AT4G04680, AT2G41170, PDS1, AT4G25225, NACA2, PGR5, AT1G76880, AT3G42150, AT2G10950, PGR3, AT1G19410, SBP3, MGD1, AT2G18770, AT2G32820, AT1G55630, AT1G59835, AT3G02010,
PLDALPHA1, AT2G01070, AT1G55030, AT5G13200, AT2G09970, AT4G13550, AT5G58800, AT2G17340, GEM, ARL1, AT2G22420, SK5, AKRP, NEK1, RPF3, AT3G43432, AT4G00005, AT5G63520, FLA17, U2AF35B, AT1G70220, AT1G44920, NDL2, CCP2, AT5G28720,
AT1G02150, RHD3, RID3, AT3G45420, AT3G45740, GLX2-1, AT1G23220, AT3G01820, AT3G17675, AT1G47655, AT3G44850, EXL7, AT2G03822, SYP122, D2HGDH, AT5G51130, AT3G14120, AT2G43210, AT4G29250, PTAC6, AT5G04170, TT7, AT1G74770, AT2G02970, WUS,
AT3G28140, UTr7, AT2G39670, AT4G16190, AT1G33600, PGP1, AT3G61827, AT3G14480, APG8A, MYB112, AT1G75090, AT3G58110, AT1G18680, SUVH2, AT3G60075, HPR3, AT2G28130, LGT9, AT5G58020, AT4G39720, AT5G27990, AT1G09820, CSD2, AT2G41905, AT5G05190,
GT2, AT5G15500, AT2G06000, SKS1, SR34b, CYP81D1, CNGC18, AT4G18230, AT4G32272, AT5G53720, emb1644, KAC2, AT1G21327, PAP21, PAB6, HDT4, AT3G13845, AT5G23700, AT1G77250, AT5G10350, DGAT3, AT2G28625, AT4G16380, AT4G02250, ACYB-2,
GLIP6, DL1C, MIR394a, AT1G53345, AT1G74370, AT4G17930, AT5G14105, AT5G49370, AT3G07200, ACR1, MSR1, AT1G61850, AT1G68710, AT4G13400, AT4G03175, AT3G11285, AT5G25470, DGK4, AT4G23030, AT1G36070, PGL34, AT5G10060, ABI5, NIA1, AT2G47550,
AT5G43410, AT5G28090, AT1G20490, AT1G02890, AT4G31270, AT5G08660, AT5G24580, HD1, RALFL25, AT5G38314, BAM6, AT4G38260, AFH14, AT3G48800, RARE1, SYP125, PRA1.B4, GH3.1, ATPD, SPDS3, PDV2, AT1G57613, AT1G14590, ETC1, AT4G00030,
AT4G25580, PAP8, BAM7, DGR2, AT2G22280, AT4G14190, AT2G01023, PDF1.5, SR30, EXO84B, DGL, AT1G01210, AT5G58490, AT4G26240, GalAK, AT3G01740, ATCHR12, AT2G36970, AT2G43500, PRHA, ABO5, AT5G57460, AT2G03565, AT3G23420, SAUR21,
LIP1, CYP81F2, AT4G37700, AT1G69430, AT5G05100, PRA7, AT1G72110, AT4G24550, AT5G02830, MED9, AT1G34580, ATI2, AT4G14090, AT4G36052, AT1G75870, PTAC15, AT1G09483, TLP-3, AT1G16930, AT2G37195, AT1G78420, AT1G16700, AT5G54830, AT1G18180, AT2G43300,
SIP2, AT1G19980, LHCB2.3, AT3G21660, AT4G20210, FT, EPS1, AT2G16592, HWI1, MBF1C, MBD6, AT5G15910, AT4G08310, AT3G59640, AT1G15150, AT5G01790, BCA5, AT5G53260, AT5G60460, AT2G28790, AT2G19630, AT3G14430, MYB77, ISU1, EMB3011,
AT1G80745, LTPG2, AT3G27120, IQD20, ASIL2, AT3G60760, HSF1, TERT, MLO3, MOS7, RR14, AT5G40830, AT4G14320, AT1G47530, TRX1, AT2G04090, AT3G02120, AT5G15610, NCED4, AT1G51550, AT5G01650, AT1G02270, AGD6, TOP3A, NRT2.2,
AT3G43340, AT2G19310, FKBP12, HB16, AT5G01070, AT1G77010, AARE, PHS1, NTF2B, FAP1, AT1G75290, AT4G00160, AT5G23850, AT4G20840, GolS1, AT2G40760, PnsB1, AT2G20360, WRKY25, AT5G13917, AT2G07750, AT5G37070, AGY1, MIR156h, AT1G31410,
MORF3, AT5G27460, AT2G21080, RABE1e, CYP71B22, NAGK, AT1G22830, AT4G15890, FTSH11, AT2G41920, AT1G21680, AT5G18540, CB5-D, AAP8, AT1G51840, AT5G64160, LEA14, AT2G47680, AT5G18850, TOR1, ARAD2, EBP, IAA7, AT1G02380, AT2G43630,
AAE14, RALFL31, PDV1, AT4G09810, UGT85A5, AT2G35840, EXP3, AT1G53010, AT5G64790, AT5G65590, CINV1, AT1G67950, ATCHX8, AT2G23840, AT5G28500, emb2411, AT1G64370, CRT1, TOM2B, AT3G58470, AT3G01920, MIR166d, MFP2, AT3G49830, AT1G36095,
AT2G23390, AT5G09280, AT5G37530, AT3G58000, DES1, AT1G17150, PLL1, AT3G01210, AT2G18520, RGP2, AT1G77770, AT4G12890, AT2G22900, AT5G59660, AT3G50400, ATAF1, BCAT4, AT2G29150, WAG2, AT2G19340, AT3G01950, AT5G10695, RPL4, AT5G11770, AT2G36295,
ckl4, AT4G33800, AT1G23560, VAR3, AT5G64710, AT1G54890, AT5G28830, CHX21, NUDT17, PME38, AT1G07170, AT2G23060, AT1G01250, RMF, AT1G42480, AT1G23160, AT2G15830, FTRA2, AT3G17640, AXS1, AT3G50860, AT4G24370, AT1G73560, LOI1, AT1G51410,
AT3G58980, AT2G31410, ATPUP13, AT5G66980, PDE338, AT4G37175, AT5G32470, SAUR26, AT2G30680, Cpn60alpha2, AT2G35615, WRKY24, ARCK1, CBL3, AT3G57310, AT5G19060, RPL3B, ARI8, AT3G12870, AT1G15772, AT3G07870, AT5G55840, AT3G58660, AKN2, AT4G00750,
AT1G77370, THH1, AT4G33370, AT4G36510, AT1G12000, AT1G56270, AT3G11470, AT4G38405, AT5G58100, AT4G19550, AT3G22620, VSR5, AT2G18620, AT4G09560, AT3G21900, AT1G78840, AT3G56160, AT2G38410, AT3G13882, AT2G32600, MTHFR1, AT3G11150, IQD25, AT3G53402, AT1G49790,
AT4G18520, CDKD1;3, AT1G05380, ARR7, AT2G43445, AT1G72160, AT5G14210, AT1G27170, AT4G01000, AT4G25930, BSK10, AT5G49280, AT1G34095, MGP4, AT4G09120, AT3G22421, AT5G53070, AT4G12005, CYCH;1, ACR7, NUDT7, COL5, AT5G59480, PMAT1, AT4G16940,
AT5G17070, RANGAP1, ATSTE24, AT4G28920, AT1G77830, AT5G35640, AT1G23600, GH9A1, AT1G27135, NRPE3B, AT3G02900, AT1G29290, AT1G55040, MSRB3, AT3G07300, AT3G19560, AT4G30097, AT5G06810, GSK1, AT5G34870, HAP6, RBL1, AT4G00895, AT3G02430, AUG4,
AT5G63820, GEK1, FRS5, AT4G33940, AT5G49840, AT4G37895, AT5G11580, RAD4, CDC48B, AT1G11710, AT3G07340, AT2G24410, AT3G13280, AT2G21030, CKB1, PTAC3, POD1, GSL1, AT2G36220, XXT5, AT1G73750, UGT72B3, AT5G20110, AT2G25520, AT4G00500,
CPSF30, AT5G65615, AT3G03150, AT2G34357, SCO3, AT3G49400, PREP1, AT2G48121, PDC3, AT5G47430, AT1G23100, MOS4, AT1G27210, AT5G17390, MLP328, UGT78D3, AT2G42700, TRM31, CWLP, AT1G33415, AT2G30505, AT1G51090, AT2G36090, CCD7, ZFN2,
AT1G31760, AT3G08636, AT5G51840, LOG9, MIR849, AT1G02575, PUB9, AT5G65570, AT4G12290, LCR28, ATA20, AT5G01280, ERH3, LARP6a, AT5G38240, AT3G23940, AT2G10920, AT1G62970, MES3, PUB43, AT5G61620, FBA8, AT1G71850, TMM, AT4G39700,
AT1G15125, AT4G13860, AT2G38890, SDH8, SPH1, XTH6, AT4G35030, AT5G54165, AT1G71290, AT1G20720, BGLU8, AT1G15860, AT3G17460, NRPD1A, AT1G20990, AT1G77750, SEC15B, AT3G46570, DABB1, ECR1, AT5G65620, ATGSTF13, AT3G43240, WAVH2, AT1G54260,
PTAC18, EC1.4, AT1G76110, NAC075, NAC2, SETH3, AT4G15260, TAF12, AT3G24780, AT2G47960, EMB1687, PFK5, SYP32, AT2G36600, AT1G79915, UBP14, AT4G38560, AT4G18100, AT1G15385, HAI3, AT3G21690, AT1G70640, SULTR4;2, AT1G31720, AT4G04925,
AT4G33960, AT1G22980, AT3G07830, AT2G29670, AT1G07020, AT1G31790, VATG3, PIP1A, AT1G16750, EXLA1, AT1G77992, sks5, CYP72A7, AGP23, AT1G54070, AT5G53440, AT1G76020, AT5G01760, NG1, AT2G28105, ADR1-L1, AT3G05400, AT5G35375, AT5G08415, GLT1,
GLCAK, ASN1, AT1G14225, PRF3, AT3G13880, STP6, AT5G19740, AT1G30130, ENGase85B, BNS, AT1G48580, AT1G52750, SOS3, RRP4, PI4K GAMMA 1, AT1G28660, LSF1, AT2G34930, AT5G27967, AT2G42690, NP2, HSL1, SOS5, AT1G53039, ROPGEF11,
AT1G03910, COPT4, AT5G07760, AT5G37220, AT1G70650, AT5G03380, AT3G24710, AT4G24030, AT2G21420, AT2G05920, AT3G49725, AT2G42290, AT3G01940, SE, AT1G02160, AT3G32180, AT4G16060, ABCB21, AT2G01970, AT5G06700, AT3G15395, AT4G27840, AT1G03350, AT5G58740, AT1G11572,
AT3G04525, NHL25, AT2G02410, AT2G23120, CGL1, SOUL-1, FBW2, ISPD, BGAL14, AT5G11425, OXA1, AT5G17040, AT4G29990, AT3G17160, AT1G67920, AT3G50850, AT5G59740, AT5G14370, BGLU3, AT1G48750, AT3G07620, AT3G08930, AT2G03110, AT2G30300, AT1G31240,
SETH5, AT1G02070, GRIK2, AT1G35181, AT2G46520, GSL04, SLK1, AT1G55890, AGL67, AT3G48550, LEW3, PRP1, AT2G03370, AT1G68568, AT2G31930, AT4G26860, AT2G40050, LSH4, AT2G38780, AT5G26700, AT5G41940, AT4G29000, AT2G43140, AT4G30240, AT3G25573,
AT5G19960, AT4G07670, AT1G59660, ArRABA1h, AT4G39795, AT5G02240, AT1G44780, AT2G44660, AT2G15695, AT5G14970, RAP2.11, AT1G50660, KOM, LCR31, AT3G06778, PP2-B15, AT1G74330, AT5G46730, AT1G13780, AT2G44710, PHB4, AT3G55940, MAA3, LSU2, NAD-ME2,
GA20OX3, AT5G58750, POP1, RAP2.6, ENO1, FBA4, EMB2279, AT1G66235, AT2G40130, AT4G04760, SK21, AT5G37440, AT2G16660, MTO2, AT5G55855, RKF3, AT2G25697, 3xHMG-box2, AT5G20890, AT4G28020, SUT4, AT4G14730, AT3G52860, SYP31, ICE1,
CYP81F3, AT3G11280, AT1G71420, AT2G22795, STY1, AT3G41761, AT1G32780, AT3G05755, ARIA, AT5G56075, AT2G21700, AT1G12160, AT1G61450, AT1G27050, ATS1, ASHR2, AT1G05860, AT5G38360, AT1G71410, DCP5-L, AT3G61560, Tic20-I, AT1G14970, AT2G46290, AT5G62060,
AT5G01712, AT2G29520, CRR21, ABCB22, AT3G03280, AT2G45730, AT5G63370, SYNC3, AT1G20290, AT5G23535, AT3G28216, AT5G06930, AT5G39370, RHON1, AT1G47900, AT3G04140, AT5G66540, RIC3, AUF1, AT4G14360, ACT7, ADK1, PnsB2, AT3G13780, AT3G48880,
AT2G31560, PDF1A, AT3G15830, ERL2, AT5G20160, MRLK, AT4G17180, STOP1, AT1G23750, AT3G14870, AT5G14720, AT3G43150, AT3G02290, AT1G09750, LINC2, AT2G16790, NDF5, PPT1, ROL5, AT5G19840, AT3G50337, AT2G20330, OFP12, AT3G49200, AT4G15242,
AT1G45688, AT4G07524, PRS3, AT3G28695, AT4G00585, GILP, AT1G53760, AT2G28600, AT3G61715, AT3G20555, AT2G43540, AT5G16160, AT5G28442, AT2G38660, CRK24, MLO5, AT5G62080, SRO1, MEE32, AT2G16990, AT5G05220, GR-RBP6, AT1G79290, XBAT31, AT3G59540,
APK2B, AT2G36030, LSU1, AT5G24490, AT2G39870, AT1G24350, AT2G33655, AT1G13608, CI51, EDA4, KCO3, AT5G48550, AT5G19860, AT3G52905, AT2G35760, AT5G02870, DHAR1, AT1G73875, MDAR6, AT3G01830, AT3G06770, DAU2, AT2G48080, NOL, BZO2H1,
AT1G50040, NS1, MYC3, AT2G20940, AT5G01010, AT3G15520, AT4G35335, AT1G73550, AT3G18410, AT3G15940, AT3G43740, AT1G01305, GSTF10, AT5G10900, AT1G70450, AT1G64500, AT1G64100, PDX1.2, ELO3, PBC2, AT5G05240, ACHT4, LpxK, AT5G48050, AT1G08760,
AT2G21187, ABCI20, AT5G09770, NAKR1, AT2G16360, IQD16, AT3G55690, AT1G25275, UGT85A4, ERF5, AT1G10657, PDIL5-4, AT3G06710, VPS46.1, ACS5, EC1.3, CAD9, CESA5, SULTR1;2, AT1G77420, AT3G46300, DEG3, PAP23, AT5G21378, AT1G29030,
AT4G02310, AT4G40070, UGT78D2, AT5G08360, AT5G19070, AT1G49740, AT5G26740, AT2G32310, AT5G62340, AT1G16650, AT5G13980, SIP1, AT3G12545, AT5G25400, SNL4, CCR1, ELF7, AT3G50910, AT3G12260, AT1G01570, MIR420, ESE2, AT5G47340, AT4G35985, PMT6,
AT2G05632, DSPTP1, AT3G24068, KEA2, EMB1674, AT5G11810, PSRP4, AT3G03230, COR15A, ADA2A, AT5G14360, AT4G24231, AT5G46600, AT2G42920, AT1G80580, AT2G37890, TAG1, AT2G08986, LIG6, TAF15b, WDR55, AT3G28610, AT3G22510, MSS1, AT4G14310,
AT2G43235, PRORP3, AT5G14980, MEF20, AT3G06520, EXO70H8, AT5G35180, AT2G43490, AT1G04680, 2-Cys Prx B, NIC2, NOXY2, AT5G03660, ABCB20, AT4G07990, CCoAOMT1, AT4G16695, FIO1, NCRK, EMB1006, AT4G11745, AT1G04970, AT3G53294, AT3G19910, AT2G05590,
AT1G72170, AT3G58360, AT3G53980, AT2G36815, AT5G21080, ATSPO11-1, CYTC-1, SHI, AT2G17350, AT4G29390, AT3G28310, HCA2, MUM4, AT1G21790, AT5G14602, PRX52, AT3G09735, AT1G63300, TEM1, AT3G57320, AT2G42170, AT3G54625, ARR3, AT2G40270, CYP71A19,
AT1G63080, AT3G49140, AT1G07160, AT5G58660, AT1G75590, AT1G06750, AT4G39520, SPL1, AT5G44540, AT3G29075, AT1G62780, KCS4, AGL98, SLY1, AT1G71430, AT2G26720, MAPKKK18, AT5G44310, ChlAKR, NUDX27, AT3G10440, AT1G77840, AT3G24860, AT3G54360, SIGF,
AT3G15200, PDE331, VDAC5, AT4G38410, AT5G18150, AT1G45236, AT3G13740, AT1G52342, AT3G30200, AT3G17430, FEZ, CER1, XIF, DUF2, AT5G54300, AT1G52510, AT5G28750, FP6, AT2G25200, AT5G40860, AT2G05910, AT3G01430, AT2G35410, AT5G24450, PTR6,
AT2G25530, AT1G73940, AT4G39690, AT5G60548, SECE1, AT2G26692, cycp3;1, AT4G12010, AT2G46200, MT2A, IRX15-L, ENODL14, AT1G04560, AT5G41350, MAPKKK15, AT3G44280, AT3G01560, SUVR4, AT5G01710, AT2G31140, AT5G51195, CDI, AT5G61290, WRKY58, AT1G48160,
AT1G11380, AT5G07950, AT5G41860, AT4G15820, LTPG1, AT5G49110, AT3G10439, AT5G58450, AT4G28260, RMR1, AT3G02080, AT1G67280, AT3G13225, AT3G54366, AT1G66890, SEN1, PP2A-1, AT5G06440, AT5G38520, HGPT, AACT1, AT3G57980, AT1G26100, AT5G43680, AT3G10526,
AT2G05995, AT4G12540, SPDS2, AT5G52420, AT1G28100, AT5G16860, AT1G48980, TRZ1, G6PD5, PUP16, AT2G11890, AT1G56660, AT4G13580, TAP38, AT1G63535, NAP12, AT1G74410, AT3G18210, AT2G40765, GMII, AT5G41920, AT1G77600, NFU4, EIF2, TBL43,
AFH1, AT1G25375, AMK2, AT5G54170, AT1G33260, SK12, AT4G30570, AT3G09190, ABI4, SPHK2, MSL3, NBP35, AT5G56040, ORG1, ABCE2, EDA3, AT3G14220, GUS2, AT1G45160, AT3G51750, AT5G26220, AT2G38695, AT1G61590, AT1G72080, AT1G72620,
LRX3, RPE, AT3G59300, AT5G17847, PERK15, AT3G08890, AT1G08005, AT1G78280, MFP1, GAMMA CAL2, KRP2, AT1G68470, NTRB, AT1G20530, GLX1, AT4G22165, AT2G47340, AT5G67010, AT1G48200, AT3G20966, OTLD1, AT1G15970, SNOR37-2, AT3G13175, AT3G05545,
CRSH, SSR16, AT3G10810, CRL, TRM19, AT5G20660, AT2G23348, AT5G06490, DRT112, SAR3, AT5G57300, RABA1f, CYP96A5, AT3G07750, AT1G11390, AT1G04390, AtS40-3, AT3G44798, AT3G27600, DEAR2, AT2G04100, AT3G26730, RUB3, DDB2, AT5G52355,
SLOMO, DPA4, EML3, AT3G54363, TBL19, MIR169k, AT3G55795, AT4G18422, DL1B, AT2G25964, AT1G34047, CLE16, AT2G26390, AT1G73320, TIC, AT3G09630, HGO, AT1G49150, UBC1, AT3G55350, AT1G46696, AT2G01740, LCR76, AT4G08760, AT2G16020,
AT3G51265, AT3G48460, SAUR28, PELPK1, AT1G30475, AT4G29640, AT1G44085, GAMMA CA1, AT4G25707, AT3G53640, LTI30, TBL42, AT5G55360, ARO1, AT4G04790, RDUF2, SHW1, AT4G00350, AT1G17147, AT5G23250, AT4G19180, HVA22D, AT5G05130, AT1G64620, AT1G53785,
AT5G64170, SUMO2, AT5G55505, AT4G21580, MBAC1, AT5G42320, AT3G22057, AT2G03230, AT1G55090, AT1G29530, AT5G65880, AT2G45434, ADR1-L2, AT4G36945, RLP45, ZFHD1, EIP9, AT4G38215, AT3G28230, NAC089, ABCI16, AT3G09980, AT2G31940, AT4G23930, AT3G45470,
AT4G19400, GulLO3, AT5G47550, AT3G17020, AT1G65030, AT1G68270, AT2G21690, XCT, ACD11, ABCG7, AT4G39840, AT3G50682, AT3G18570, BAM5, AT3G25013, COS1, AT1G16290, AT5G52550, AT1G55220, AT4G29260, AT1G11930, ATU2AF35A, NAR1, CNGC8, AT2G27505,
ABCA8, AT1G76065, BZIP60, AT4G23080, AT3G01311, AT4G26680, AT4G24380, GCL1, AT4G11270, AT4G19830, AT3G50270, GH9C1, AT5G43420, AT5G33280, TOPP7, AGL75, AT5G54850, AT3G23700, AT4G36840, AT1G30920, AT1G53210, AT3G50835, AT1G77280, AT3G44840, AGP5,
AT5G62290, OVA2, AT3G15290, AT3G50751, AT4G18500, AT4G31010, AT5G55040, MYB120, RABA1g, AT3G25210, AT3G46750, AT1G77260, AT4G30040, AT1G23270, AT2G14255, DEP, AT3G49796, UGT85A7, AT1G02570, AT3G07025, ERL1, AT3G53990, AT5G61610, AT1G71740, ABCE3,
PYL13, AT2G33300, LBD11, AT1G27000, AT1G16445, AT2G16800, AT1G63280, CER9, AT4G21890, UBP20, PAP9, AT5G34829, AT1G12150, AT4G24830, AT5G40645, AT5G04910, HVA22H, NIR1, SHV2, AT2G21640, AT5G44680, AOX2, TED3, GONST2, YLS9,
AT5G50100, LBD4, AT5G02570, AT3G12420, AT5G63440, AT5G39020, AT5G63410, AT3G27340, AT1G22410, AT5G60060, AT5G42860, PP2-A13, AT5G58030, AT5G45700, AT5G11310, AT1G72510, AT1G75460, AT2G20720, AT1G23830, CDEF1, SYP42, PHT1;8, AT5G38340, WIN1, AT5G52980,
BSK7, AT3G46730, MTM2, AT5G49525, RLK, AT5G14790, ZF14, AT3G02480, AT3G13594, AT5G66910, AT3G25580, AT4G37820, AT3G29310, ALIS5, AT5G22140, AGD5, AT2G46190, AT1G20150, GLC, TMN7, HSFA9, AT4G22470, EMB2765, AGK2, AT3G50230,
FATB, AT5G62950, AT3G08640, AT1G06650, AT3G52561, SUT2, AT5G18630, AT3G57157, AT5G60840, AT5G22070, AT3G57700, AT3G05570, eIFiso4G1, AT1G04830, AT3G02650, AT1G12230, AT5G61890, AT3G57780, AT2G45820, AT3G46585, FIP1, BHLH100, AT1G72910, AT5G38155, LCR75,
AT2G14835, DER2.1, AT2G05755, UBP5, AT5G20550, AT3G10680, TRX z, WRKY48, AT2G38100, AT5G39390, AT1G16022, HCF107, AT5G14440, SNF7.2, AT5G62330, XIB, YUC7, AT5G39630, AT4G15940, MRH2, PIS2, ATMAK3, AT1G15590, AT4G08867, CEL5,
AT2G31018, AT3G04890, AT2G07687, AT5G08770, WRKY10, AT3G08630, AT4G31340, NF-YC1, AT1G59910, AT1G01310, ORP1C, emb2742, MAPKKK13, AT1G70050, AT5G59450, AT2G28430, CYP79C1, WRKY59, MIZ1, AT1G48570, AT5G06750, AT5G61490, AT4G27595, AT2G10608, AT1G20880,
IRT2, AT1G80470, AT4G13990, EXPA21, HSFA7A, BUB3.2, AT4G28930, AT3G02420, MCT2, MAPR2, AT1G31490, AT1G37162, AT4G28703, BT1, AT1G04930, CAT4, AT3G07010, MEE26, AT3G44006, AT2G23142, FAH1, AT4G38650, XPB2, AT1G25370, J3,
AT2G37310, AT5G56070, AT1G28250, AT4G29620, AT3G03160, ABCG27, TAF2, AT1G61475, AT5G61170, AT4G38640, AT1G64760, AT3G60200, ARC6, AT5G01970, sks13, AT4G39745, AT5G27870, AT4G12820, AT5G39535
